crhbp
Homo sapiens, Harmonizome dataset GeneRIF Biological Term Annotations

corticotropin releasing hormone binding protein. Corticotropin-releasing hormone is a potent stimulator of synthesis and secretion of preopiomelanocortin-derived peptides. Although CRH concentrations in the human peripheral circulation are normally low, they increase throughout pregnancy and fall rapidly after parturition. Maternal plasma CRH probably originates from the placenta. Human plasma contains a CRH-binding protein which inactivates CRH and which may prevent inappropriate pituitary-adrenal stimulation in pregnancy. [provided by RefSeq, Jul 2008] (NCBI Entrez Gene Database, 1393)

Set type: biological term
Association: gene-biological term associations from literature-supported statements describing functions of genes
Measurement: association by literature curation

Genes (4):
CRHBP CRHR1 CRHR2 OPRM1
